GO term: (1->3)-beta-D-glucan binding
Species: Gallus gallus
Database: Gene Ontology annotations
Description: Binding to a (1->3)-beta-D-glucan.
Identifier: GO:0001872
Synonyms: 1,3-beta-D-glucan binding
Parent terms: is a polysaccharide binding
Aspect: molecular function
Evidence codes: IEA electronic annotation

Genes annotated directly (1):
- PTX3 (pentraxin 3): enables, IEA
